Relations of Homo sapiens RNF13 in curated interaction databases, through Pathway Commons

RNF13 interacts with AP1G2 (BioGRID) [PMID 33961781]; AP1S2 (IntAct/BioGRID) [PMID 28514442, 33961781]; AP3D1 (IntAct/BioGRID) [PMID 26186194, 28514442, 33961781, 34831286]; AP3S1 (IntAct/BioGRID) [PMID 26186194, 28514442, 33961781, 34831286]; AP3S2 (IntAct/BioGRID) [PMID 26186194, 28514442, 33961781]; CCNY (BioGRID) [PMID 33961781]; CD63 (BioGRID) [PMID 19292867, 26186194, 33961781]; CHEK1 (BioGRID) [PMID 35271311]; CLCN7 (IntAct/BioGRID) [PMID 26186194, 28514442, 33961781]; CLEC11A (IntAct/BioGRID) [PMID 26186194, 28514442, 33961781]; DCX (IntAct/BioGRID) [PMID 28514442, 33961781]; DHRS7 (BioGRID) [PMID 33961781]; ERN1 (BioGRID) [PMID 23378536]; GLUD1 (BioGRID) [PMID 34269483]; HDGFL3 (IntAct/BioGRID) [PMID 26186194, 28514442]; HPSE2 (BioGRID) [PMID 33961781]; HSDL1 (BioGRID) [PMID 33961781]; IVD (BioGRID) [PMID 33961781]; KLRC3 (BioGRID) [PMID 33961781]; LAMP2 (BioGRID) [PMID 19292867]; LGALS1 (BioGRID) [PMID 33961781]; LGALS8 (IntAct/BioGRID) [PMID 26186194, 28514442, 33961781]; LGALS9 (IntAct/BioGRID) [PMID 26186194, 28514442, 35087074]; LMNB1 (BioGRID) [PMID 20230530]; MANSC1 (IntAct/BioGRID) [PMID 28514442, 33961781].
RNF13 interacts with MYC (BioGRID) [PMID 35013218]; MYCN (BioGRID) [PMID 35013218]; NES (IntAct/BioGRID) [PMID 26496610]; NPC1 (BioGRID) [PMID 33144569]; NR2F1 (BioGRID) [PMID 26186194, 33961781]; NR2F2 (IntAct/BioGRID) [PMID 26186194, 28514442, 33961781]; NXF1 (BioGRID) [PMID 22658674]; PGK2 (BioGRID) [PMID 33961781]; PGRMC1 (BioGRID) [PMID 19292867]; PI4K2A (BioGRID) [PMID 33961781]; PIP4P1 (BioGRID) [PMID 33961781]; RNF167 (IntAct/BioGRID) [PMID 28514442, 33961781]; SEC11A (BioGRID) [PMID 33961781]; SNAPIN (BioGRID) [PMID 22890573]; SPCS2 (BioGRID) [PMID 33961781]; SPINT2 (IntAct/BioGRID) [PMID 28514442]; SQSTM1 (BioGRID) [PMID 35087074]; STARD3 (BioGRID) [PMID 33961781]; STAT5A (IntAct/BioGRID) [PMID 26496610]; STX12 (IntAct/BioGRID) [PMID 26186194, 28514442]; TMED5 (BioGRID) [PMID 33961781]; TSPAN3 (IntAct/BioGRID) [PMID 26186194, 28514442, 33961781]; TYK2 (IntAct/BioGRID) [PMID 26186194, 28514442, 33961781]; UBA1 (IntAct) [PMID 25260751]; UBE2D1 (IntAct/BioGRID) [PMID 19690564, 22890573].
RNF13 interacts with UBE2D2 (IntAct/BioGRID) [PMID 19690564, 31048496]; UBE2D3 (IntAct/BioGRID) [PMID 19690564, 35087074]; UBE2D4 (IntAct/BioGRID) [PMID 19690564]; UBE2E1 (IntAct/BioGRID) [PMID 19690564]; UBE2E3 (IntAct/BioGRID) [PMID 19690564]; UBE2N (IntAct/BioGRID) [PMID 19690564, 25260751]; UBE2V1 (IntAct) [PMID 25260751]; VAMP7 (BioGRID) [PMID 33961781]; VIPR1 (IntAct/BioGRID) [PMID 28514442, 33961781]; VTI1B (IntAct/BioGRID) [PMID 26186194, 28514442, 33961781].